Organism: Mus musculus
Source: Mouse Genome Informatics, Mammalian Phenotype annotations of single-gene genotypes

Genes whose perturbation gives this phenotype (3):
- Fam3a (FAM3 metabolism regulating signaling molecule A): Fam3a<em1Cya>/Fam3a<em1Cya> PMID:28562339
- Slc38a2 (solute carrier family 38, member 2): Slc38a2<em1Zhxy>/Slc38a2<em1Zhxy> PMID:36722887
- Bmi1 (Bmi1 proto-oncogene, polycomb ring finger): Bmi1<tm1Brn>/Bmi1<tm1Brn> PMID:30906217

Phenotype: decreased superoxide dismutase level
reduction in the amount of the oxidoreductase that catalyzes the reaction between superoxides and hydrogen to yield molecular oxygen and hydrogen peroxide
Identifier: MP:0012659
Parent terms: is a abnormal superoxide dismutase level; is a decreased enzyme/coenzyme level
